GO term: mitochondrial electron transport, cytochrome c to oxygen
Species: Xenopus tropicalis
Database: Gene Ontology annotations
Description: The transfer of electrons from cytochrome c to oxygen that occurs during oxidative phosphorylation, mediated by the multisubunit enzyme known as complex IV.
Identifier: GO:0006123
Parent terms: is a aerobic electron transport chain; part of mitochondrial ATP synthesis coupled electron transport
Aspect: biological process
Evidence codes: IBA biological aspect of ancestor; IEA electronic annotation

Genes annotated directly: acts upstream of or within, IEA (7):
- cox6c (cytochrome c oxidase subunit VIc)
- cox6cl (cytochrome c oxidase subunit 6C like)
- cox7a1 (cytochrome c oxidase subunit 7A1)
- cox7a2 (cytochrome c oxidase subunit 7A2)
- cox7a2l (cytochrome c oxidase subunit VIIa polypeptide 2 like)
- cox7b (cytochrome c oxidase subunit VIIb)
- XB5730115 (uncharacterized XB5730115)

Genes annotated directly: acts upstream of or within, IEA | involved in, IBA (7):
- cox4i1 (cytochrome c oxidase subunit IV isoform 1)
- cox4i2 (cytochrome c oxidase subunit 4I2)
- cox5a (cytochrome c oxidase subunit Va)
- cox5b (cytochrome c oxidase subunit Vb, gene 1)
- cox5b.2 (cytochrome c oxidase subunit Vb, gene 2)
- cox7c (cytochrome c oxidase subunit VIIc)
- LOC100127750 (cytochrome c oxidase subunit 4 isoform 1, mitochondrial)

Genes annotated directly: involved in, IBA (4):
cox6a1, cox6a2, cycs, mt-co3
